# Abnormal circulating free T3 concentration

Organism: Homo sapiens
Source: Human Phenotype Ontology gene annotations

A deviation from the normal concentration of free triiodothyronine (T3) in the blood circulation. A proportion of T3 is bound to plasma proteins in the blood, including mainly thyroxine binding globulin, transthyretin, and albumin. T3 that is not bound to a protein is referred to as free T3.

Genes in whose patients this phenotype was looked for and not seen (3):
- TRU-TCA1-1 : thyroid hormone metabolism, abnormal, 3 (OMIM:620198, 0/1)
- TG : thyroid dyshormonogenesis 3 (OMIM:274700, 0/1)
- EEFSEC (eukaryotic elongation factor, selenocysteine-tRNA specific): neurodevelopmental disorder with progressive spasticity and brain abnormalities (OMIM:621102, 0/3)

Further genes annotated to more specific terms (11):
- MADD (MAP kinase activating death domain)
- TG (thyroglobulin)
- THRB (thyroid hormone receptor beta)
- NKX2-5 (NK2 homeobox 5)
- SLC16A2 (solute carrier family 16 member 2)
- SECISBP2 (SECIS binding protein 2)
- TSHR (thyroid stimulating hormone receptor)
- POU1F1 (POU class 1 homeobox 1)
- TRHR (thyrotropin releasing hormone receptor)
- TRU-TCA1-1 (tRNA-SeC (anticodon TCA) 1-1)
- OTX2 (orthodenticle homeobox 2)

Identifier: HP:0032209
Synonyms: Abnormal circulating free T3 level; Abnormal circulating free triiodotyronine concentration
Parent terms: is a Abnormal circulating thyroid hormone concentration
Child terms with annotated genes: Increased circulating free T3 (5); Decreased circulating free T3 (6)
